Organism: Homo sapiens
Source: miEAA, GO Annotations mature

microRNAs (2):
- hsa-miR-21-5p
- hsa-miR-30b-5p

microRNA set: positive regulation of transforming growth factor beta receptor signaling pathway (GO:0030511)
